GO term: vitamin D3 biosynthetic process
Species: Homo sapiens
Database: Gene Ontology annotations
Description: The chemical reactions and pathways resulting in the formation of vitamin D3.
Identifier: GO:1901755
Synonyms: calciol anabolism; calciol biosynthesis; calciol biosynthetic process; calciol formation; calciol synthesis; cholecalciferol biosynthesis
Parent terms: is a vitamin D biosynthetic process; is a polyol biosynthetic process
Aspect: biological process
Evidence codes: IDA direct assay; IEA electronic annotation

Genes annotated directly (5):
- CYP24A1 (cytochrome P450 family 24 subfamily A member 1): involved in, IEA
- CYP27A1 (cytochrome P450 family 27 subfamily A member 1): involved in, IDA PMID:15465040
- CYP27B1 (cytochrome P450 family 27 subfamily B member 1): involved in, IDA (occurs in vascular associated smooth muscle cell) PMID:15795327; IDA (occurs in mammary gland epithelial cell) PMID:16549446; IDA (occurs in osteoblast) PMID:17023519; IDA PMID:22862690; 3 more
- CYP2R1 (cytochrome P450 family 2 subfamily R member 1): involved in, IDA PMID:15465040; IDA PMID:18511070
- CYP3A4 (cytochrome P450 family 3 subfamily A member 4): involved in, IEA
